morphogenesis of embryonic epithelium
Bos taurus, Gene Ontology annotations

The process in which the anatomical structures of embryonic epithelia are generated and organized.

Identifier: GO:0016331
Parent terms: is a morphogenesis of an epithelium; is a embryonic morphogenesis
Child terms with annotated genes: embryonic epithelial tube formation (23); neural fold formation (1); optic cup morphogenesis involved in camera-type eye development (2)
Aspect: biological process
Evidence codes: IBA biological aspect of ancestor; IEA electronic annotation

Genes annotated directly (2):
- KDF1 (keratinocyte differentiation factor 1): involved in, IEA
- TBX18 (T-box transcription factor 18): involved in, IBA

Further genes annotated to more specific terms (24):
BMP7, CELSR1, DEAF1, FUZ, GATA3, GREM1, IRX1, IRX2, IRX3, LMO4, LRP2, MTHFD1L, NOG, OSR1, PHACTR4, PLXNB2, PRICKLE1, PTCH1, SCRIB, SIX1, SLC39A12, TFAP2A, TGFB1, TRAF6
